# Infantile Refsum Disease (Disorder)

Organism: Homo sapiens
Source: Harmonizome dataset DisGeNET Gene-Disease Associations
Set type: disease
Association: gene-disease associations curated from genetic association studies
Measurement: genetic association by data aggregation from genome-wide association and other genetic association studies

Genes (18):
- CAT (catalase)
- GPD1 (glycerol-3-phosphate dehydrogenase 1)
- IGF1 (insulin like growth factor 1)
- PEX1 (peroxisomal biogenesis factor 1)
- PEX10 (peroxisomal biogenesis factor 10)
- PEX11B (peroxisomal biogenesis factor 11 beta)
- PEX12 (peroxisomal biogenesis factor 12)
- PEX13 (peroxisomal biogenesis factor 13)
- PEX14 (peroxisomal biogenesis factor 14)
- PEX16 (peroxisomal biogenesis factor 16)
- PEX19 (peroxisomal biogenesis factor 19)
- PEX2 (peroxisomal biogenesis factor 2)
- PEX26 (peroxisomal biogenesis factor 26)
- PEX3 (peroxisomal biogenesis factor 3)
- PEX5 (peroxisomal biogenesis factor 5)
- PEX6 (peroxisomal biogenesis factor 6)
- PEX7 (peroxisomal biogenesis factor 7)
- PHEX (phosphate regulating endopeptidase X-linked)

Link: https://www.disgenet.org/browser/0/1/0/C0282527
